# acute contagious conjunctivitis

Organism: Homo sapiens
Source: Harmonizome dataset DISEASES Text-mining Gene-Disease Association Evidence Scores
Set type: disease
Association: gene-disease associations from automated text-mining of biomedical literature
Measurement: association by text-mining

Genes (14):
OCA2, PRKCG, ACVR1, FH, TYR, ACVRL1, MC1R, GPI, APPL1, PTER, HBB, SAA1, TSPO, TLR4
